Organism: Homo sapiens
Source: GenCC gene-disease validity submissions

Genes (1):
- YWHAG (tyrosine 3-monooxygenase/tryptophan 5-monooxygenase activation protein gamma): strong (autosomal dominant, Ambry Genetics); definitive (autosomal dominant, Illumina) PMID:20146335 PMID:26297819; strong (autosomal dominant, Labcorp Genetics (formerly Invitae)) PMID:28777935 PMID:33767733; strong (autosomal dominant, PanelApp Australia) PMID:31926053 PMID:33393734

Disease: developmental and epileptic encephalopathy, 56
Identifier: MONDO:0033365
